Platyrrhinus dorsalis: curated Gene Ontology annotations
Source: UniProt-GOA
Evidence codes: ISS sequence or structural similarity

mitochondrial inner membrane (cellular component, GO:0005743)
- MT-ND4L (NADH-ubiquinone oxidoreductase chain 4L): located in, ISS

respiratory chain complex I (cellular component, GO:0045271)
- MT-ND4L: part of, ISS

NADH dehydrogenase (ubiquinone) activity (molecular function, GO:0008137)
- MT-ND4L: enables, ISS
